# regulation of proteasomal protein catabolic process

Organism: Canis lupus familiaris
Source: Gene Ontology annotations
Aspect: biological process
Evidence codes: IBA biological aspect of ancestor; IEA electronic annotation

Any process that modulates the rate, frequency, or extent of the chemical reactions and pathways resulting in the breakdown of a protein or peptide by hydrolysis of its peptide bonds that is mediated by the proteasome.

Genes annotated directly (2):
- A0A8I3NL89: involved in, IBA; IEA
- PSME1 (proteasome activator subunit 1): involved in, IBA; IEA

Genes annotated directly: involved in, IEA (19):
PSMB7 PSMA7 NUDT15 TMF1 USP14 PSMB3 PSMD14 LOC100686569 PSME3 PRKACA PSMA2 DNAAF4 PSMB5 PSMB6 GPX1 PSMB2 PSMB4 APOE PSME2

Further genes annotated to more specific terms (100):
- PSEN1 (presenilin 1)
- CLU (clusterin)
- NKD2 (NKD inhibitor of WNT signaling pathway 2)
- NUB1 (negative regulator of ubiquitin like proteins 1)
- NOP53 (NOP53 ribosome biogenesis factor)
- ALAD (aminolevulinate dehydratase)
- SH3RF2 (SH3 domain containing ring finger 2)
- RAD23A (RAD23 homolog A, nucleotide excision repair protein)
- TMX1 (thioredoxin related transmembrane protein 1)
- UFL1 (UFM1 specific ligase 1)
- RNFT2 (ring finger protein, transmembrane 2)
- DDRGK1 (DDRGK domain containing 1)
- GABARAP (GABA type A receptor-associated protein)
- GLMN (glomulin, FKBP associated protein)
- FBXO22 (F-box protein 22)
- FHIT (fragile histidine triad diadenosine triphosphatase)
- ZER1 (zyg-11 related cell cycle regulator)
- FBXW7 (F-box and WD repeat domain containing 7)
- SGTA (small glutamine rich tetratricopeptide repeat co-chaperone alpha)
- BCAP31 (B cell receptor associated protein 31)
- RAD23B (RAD23 homolog B, nucleotide excision repair protein)
- VCP (valosin containing protein)
- GNA12 (G protein subunit alpha 12)
- PLK3 (polo like kinase 3)
- PRKCG (protein kinase C gamma)
- TRIB2 (tribbles pseudokinase 2)
- KCNE2 (potassium voltage-gated channel subfamily E regulatory subunit 2)
- STYX (serine/threonine/tyrosine interacting protein)
- FZR1 (fizzy and cell division cycle 20 related 1)
- HFE (homeostatic iron regulator)
- TMEM259 (transmembrane protein 259)
- FBXW8 (F-box and WD repeat domain containing 8)
- CAMLG (calcium modulating ligand)
- TRIB3 (tribbles pseudokinase 3)
- DNAJB2 (DnaJ heat shock protein family (Hsp40) member B2)
- CDC20 (cell division cycle 20)
- TRIB1 (tribbles pseudokinase 1)
- MARCHF7 (membrane associated ring-CH-type finger 7)
- CDC20B (cell division cycle 20B)
- GSK3B (glycogen synthase kinase 3 beta)
- USP5 (ubiquitin specific peptidase 5)
- SOCS5 (suppressor of cytokine signaling 5)
- STK33 (serine/threonine kinase 33)
- ECSCR (endothelial cell surface expressed chemotaxis and apoptosis regulator)
- LOC119865231 (UBX domain-containing protein 2A)
- HAMP (hepcidin antimicrobial peptide)
- PSMF1 (proteasome inhibitor subunit 1)
- KAT2A (lysine acetyltransferase 2A)
- USP38 (ubiquitin specific peptidase 38)
- PPEF1 (protein phosphatase with EF-hand domain 1)
- PAQR3 (progestin and adipoQ receptor family member 3)
- UBQLN4 (ubiquilin 4)
- PHF20L1 (PHD finger protein 20 like 1)
- XPO1 (exportin 1)
- SOCS4 (suppressor of cytokine signaling 4)
- MTOR (mechanistic target of rapamycin kinase)
- CBX4 (chromobox 4)
- UBXN1 (UBX domain protein 1)
- RNFT1 (ring finger protein, transmembrane 1)
- PRKN (parkin RBR E3 ubiquitin protein ligase)
- GSK3A (glycogen synthase kinase 3 alpha)
- HSPA1A (heat shock protein 70)
- AXIN2 (axin 2)
- SH3RF3 (SH3 domain containing ring finger 3)
- LRRK2 (leucine rich repeat kinase 2)
- USP13 (ubiquitin specific peptidase 13)
- CCDC6 (coiled-coil domain containing 6)
- CCAR2 (cell cycle and apoptosis regulator 2)
- TTC36 (tetratricopeptide repeat domain 36)
- OPHN1 (oligophrenin 1)
- AXIN1 (axin 1)
- N4BP1 (NEDD4 binding protein 1)
- HERPUD1 (homocysteine inducible ER protein with ubiquitin like domain 1)
- FBXO32 (F-box protein 32)
- PLK1 (polo like kinase 1)
- CAV1 (caveolin 1)
- AQP11 (aquaporin 11)
- STUB1 (STIP1 homology and U-box containing protein 1)
- USP25 (ubiquitin specific peptidase 25)
- PSME3IP1 (proteasome activator subunit 3 interacting protein 1)
- PSMD10 (proteasome 26S subunit, non-ATPase 10)
- EIF3H (eukaryotic translation initiation factor 3 subunit H)
- KLHL40 (kelch like family member 40)
- BAG6 (BAG cochaperone 6)
- DVL1 (dishevelled segment polarity protein 1)
- PABIR3
- DET1 (DET1 partner of COP1 E3 ubiquitin ligase)
- SIRT6 (sirtuin 6)
- SH3RF1 (SH3 domain containing ring finger 1)
- USP19 (ubiquitin specific peptidase 19)
- BAG5 (BAG cochaperone 5)
- CBFA2T3 (CBFA2/RUNX1 partner transcriptional co-repressor 3)
- TMTC3 (transmembrane O-mannosyltransferase targeting cadherins 3)
- RNF180 (ring finger protein 180)
- PRICKLE1 (prickle planar cell polarity protein 1)
- NUPR1 (nuclear protein 1, transcriptional regulator)
- OGT (O-linked N-acetylglucosamine (GlcNAc) transferase)
- DESI1 (desumoylating isopeptidase 1)
- COMMD1 (copper metabolism domain containing 1)
- SVIP (small VCP interacting protein)

Identifier: GO:0061136
Parent terms: is a regulation of protein catabolic process
Regulates: regulates proteasomal protein catabolic process
Child terms with annotated genes: regulation of proteasomal ubiquitin-dependent protein catabolic process (74); negative regulation of proteasomal protein catabolic process (34); positive regulation of proteasomal protein catabolic process (63); regulation of ERAD pathway (17)
